# nucleus-vacuole junction

Organism: Mus musculus
Source: Gene Ontology annotations
Aspect: cellular component
Evidence codes: IBA biological aspect of ancestor

An organelle membrane contact site formed between the vacuole membrane and the outer nuclear membrane. In S. cerevisiae these contacts are mediated through direct physical interaction between Vac8p and Nvj1p.

Genes annotated directly (1):
- Pik3r4 (phosphoinositide-3-kinase regulatory subunit 4): is active in, IBA

Identifier: GO:0071561
Synonyms: nucleus-vacuole membrane contact site; NV junction; NVJ
Parent terms: is a organelle membrane contact site
